mucinous adenocarcinoma
Xenopus tropicalis, Alliance of Genome Resources disease annotations

An adenocarcinoma that derives from epithelial cells originating in glandular tissue, which produce mucin.

Identifier: DOID:3030
Synonyms: Colloid Carcinoma; colloid carcinomas; Mucinous Adenocarcinomas; Mucinous Carcinoma; mucinous carcinomas; mucin-producing adenocarcinoma
Parent terms: is a adenocarcinoma; is a Cystic, Mucinous, and Serous Neoplasms
Child terms with annotated genes: cervical mucinous adenocarcinoma (1)
Evidence codes: IEA electronic annotation

Associated genes (16):
- LOC100485197 (mucin-2): marker via orthology, IEA based on MUC2 (Hsa)
- LOC100485356 (mucin-2): marker via orthology, IEA based on MUC2 (Hsa)
- LOC100485405 (mucin-2): marker via orthology, IEA based on MUC2 (Hsa)
- LOC100490280 (mucin-2): marker via orthology, IEA based on MUC2 (Hsa)
- LOC100492329 (mucin-2): marker via orthology, IEA based on MUC2 (Hsa)
- LOC100494747 (mucin-2): marker via orthology, IEA based on MUC2 (Hsa)
- LOC100497756 (mucin-2): marker via orthology, IEA based on MUC2 (Hsa)
- LOC100498223 (mucin-2): marker via orthology, IEA based on MUC2 (Hsa)
- LOC100498375 (mucin-2): marker via orthology, IEA based on MUC2 (Hsa)
- LOC108647333 (mucin-2-like): marker via orthology, IEA based on MUC5AC (Hsa)
- muc1 (mucin 1, cell surface associated): implicated via orthology, IEA based on MUC1 (Hsa)
- muc2 (mucin 2, oligomeric mucus/gel-forming): marker via orthology, IEA based on MUC2 (Hsa)
- muc4.2 (mucin 4 gene 2): marker via orthology, IEA based on MUC4 (Hsa)
- muc5ac (mucin 5AC, oligomeric mucus/gel-forming): marker via orthology, IEA based on MUC5AC (Hsa)
- muc6 (mucin 6, oligomeric mucus/gel-forming): marker via orthology, IEA based on MUC6 (Hsa)
- zfhx3 (zinc finger homeobox 3): marker via orthology, IEA based on ZFHX3 (Hsa)

Further genes annotated to more specific terms (1):
- stk11 (serine/threonine kinase 11)
